Organism: Homo sapiens
Source: Harmonizome
Anatomical structure and cell type biomarker annotations from the HuBMAP ASCT+B tables

## Brain_CT2_DLIT 148
Genes: ADAMTS3, MCUB, POU6F2

## Brain_CT2_LLC 273
Genes: CHST9, FBN2, LRP2

## Brain_CT2_Splat 391
Genes: CDH12, PDGFD, ST18

## Brain_CT2_Splat 371
Genes: BNC2, CPA6, NPSR1

## Brain_CT2_MGE 241
Genes: ANKRD30B, BMP6, SOX6

## Brain_CT2_CA13 179
Genes: COL24A1, COL5A2

## Brain_CT2_Misc 166
Genes: C10orf90

## Urinary bladder_CT2_lipofibroblast cell of bladder
Genes: APOE, PILRA, SLPI

## Brain_CT2_Splat 383
Genes: EBF2, LMX1A, PITX2

## Brain_CT2_DG 202
Genes: ADRA1A, TTR

## Brain_CT2_MSN 214
Genes: DRD1, STAC

## Brain_CT2_DLCT6b 111
Genes: GABRQ, SULF1, TMEM233

## Liver_CT1_mid zone hepatocyte
Genes: CYP2A7, CYP3A4, HAL

## Brain_CT2_MSN 207
Genes: DRD2, MME

## Brain_CT2_MGE 239
Genes: HPSE2, PIEZO2

## Brain_CT2_EMSN 229
Genes: ADAMTSL1, CACNG5, MEIS1, PTH2R, TSHZ1

## Brain_CT2_Splat 394
Genes: LHX9, NPNT

## Brain_CT2_Splat 377
Genes: DIRAS3, LHX1, ZIC2

## Brain_CT2_Inh L3-5 VIP TAC3
Genes: COL19A1, TSHZ2

## Brain_CT2_Exc L6 FEZF2 PDYN
Genes: GBP2, PDYN

## Peripheral nervous system_CT3_ciliary ganglion TH neuron
Genes: TH

## Brain_CT2_Astro 57
Genes: FGFR3, TNC

## Brain_CT2_Splat 389
Genes: DACH1, FIGN, GATA3

## Brain_CT2_Inh L1 VIP KLHDC8B
Genes: ITGBL1, SLITRK4

## Brain_CT2_DLCT6b 100
Genes: RXFP1, SEMA5A, SULF1

## Palatine tonsil_CT1_B cell
Genes: CD19, KRT20

## Brain_CT2_Splat 420
Genes: OTP, ZIC1

## Brain_CT2_Inh L5-6 SST KLHL1
Genes: KLHL14, NDST4, SLC17A8

## Brain_CT2_Inh L5-6 LAMP5 CRABP1
Genes: PDGFD

## Brain_CT2_Inh L1 SST P4HA3
Genes: ARHGAP42, FOXO1, ST8SIA6


Collection: HuBMAP ASCT+B Annotations
